GO term: retinyl-palmitate esterase activity
Species: Homo sapiens
Database: Gene Ontology annotations
Description: Catalysis of the reaction: retinyl palmitate + H2O = retinol + palmitate + H+.
Identifier: GO:0050253
Parent terms: is a carboxylic ester hydrolase activity
Child terms with annotated genes: all-trans-retinyl-palmitate hydrolase, all-trans-retinol forming activity (3); all-trans-retinyl-palmitate hydrolase, 11-cis retinol forming activity (1)
Aspect: molecular function
Evidence codes: EXP inferred from experiment; IBA biological aspect of ancestor; IDA direct assay; IEA electronic annotation; TAS traceable author statement

Genes annotated directly (5):
- LIPE (lipase E, hormone sensitive type): enables, IDA PMID:15955102
- PLB1 (phospholipase B1): enables, TAS; IBA; IEA
- PNLIP (pancreatic lipase): enables, TAS; IEA
- PNPLA2 (patatin like domain 2, triacylglycerol lipase): enables, EXP PMID:17603008; IEA
- PNPLA4 (patatin like domain 4, phospholipase and triacylglycerol lipase): enables, EXP PMID:16741517; EXP PMID:17603008; IEA

Genes annotated directly: enables, IBA (4):
- CES1P1 (carboxylesterase 1 pseudogene 1)
- CES1 (carboxylesterase 1)
- CES2 (carboxylesterase 2)
- CEL (carboxyl ester lipase)

Further genes annotated to more specific terms (1):
- RPE65 (retinoid isomerohydrolase RPE65)
